negative regulation of eating behavior (GO:1903999)
Drosophila melanogaster, FlyEnrichr library GO Biological Process GeneRIF Predicted zscore

Set type: genes predicted for the term from their co-expression with genes already linked to it

Genes (50):
- AGO1 (Argonaute-1)
- Atg17 (Autophagy-related 17)
- brat (brain tumor)
- chif (chiffon)
- Cip4 (Cdc42-interacting protein 4)
- Crtc (CREB-regulated transcription coactivator)
- CtBP (C-terminal Binding Protein)
- da (daughterless)
- DCP2 (Decapping protein 2)
- enok (enoki mushroom)
- ewg (erect wing)
- Fak (Focal adhesion kinase)
- fs(1)h (female sterile (1) homeotic)
- fz (frizzled)
- Gug (Grunge)
- hang (hangover)
- Ino80 (INO80 complex subunit)
- jing (jing)
- Kdm5 (Lysine demethylase 5)
- klar (klarsicht)
- l(2)gl (lethal (2) giant larvae)
- lola (longitudinals lacking)
- mahe (maheshvara)
- Mi-2 (Mi-2)
- mnb (minibrain)
- Mrtf (Myocardin-related transcription factor)
- N (Notch)
- Nup153 (Nucleoporin 153kD)
- PDZ-GEF (PDZ domain-containing guanine nucleotide exchange factor)
- PlexB (Plexin B)
- pod1 (pod1 coronin)
- Psi (P-element somatic inhibitor)
- psq (pipsqueak)
- Ptp10D (Protein tyrosine phosphatase 10D)
- Ptp69D (Protein tyrosine phosphatase 69D)
- RhoGAPp190 (Rho GTPase activating protein p190)
- Rok (Rho kinase)
- S (Star)
- Set8 (SET domain containing 8)
- shg (shotgun)
- Sirt1 (Sirtuin 1)
- skd (skuld)
- sl (small wing)
- spen (split ends)
- Spt6 (Spt6)
- ssp2 (short spindle 2)
- Sxl (Sex lethal)
- Tnks (tankyrase)
- Ubr3 (Ubr3 ubiquitin ligase)
- wde (windei)
